# GO0042147 retrograde transport endosome to golgi

Organism: Mus musculus
Source: miEAA, miRWalk GO mature

microRNAs (18):
mmu-miR-541-5p, mmu-miR-340-5p, mmu-miR-362-5p, mmu-miR-9-5p, mmu-miR-34b-5p, mmu-miR-190a-5p, mmu-miR-324-3p, mmu-miR-124-3p, mmu-miR-425-5p, mmu-miR-15a-5p, mmu-miR-17-5p, mmu-miR-297a-5p, mmu-miR-30e-5p, mmu-miR-26a-5p, mmu-miR-223-3p, mmu-miR-136-5p, mmu-miR-7b-5p, mmu-miR-181a-5p
